Organism: Bos taurus
Source: Gene Ontology annotations
Aspect: biological process
Further genes annotated only to more specific terms: 1320
Evidence codes: IEA electronic annotation; ISS sequence or structural similarity

Genes annotated directly (1):
- WDR74 (WD repeat domain 74): involved in, ISS; IEA

Genes annotated directly: involved in, IEA (11):
- DDX54 (DEAD-box helicase 54)
- MTPAP (mitochondrial poly(A) polymerase)
- NCBP1 (nuclear cap binding protein subunit 1)
- REXO2 (RNA exonuclease 2)
- RNASEH2A (ribonuclease H2 subunit A)
- TENT2 (terminal nucleotidyltransferase 2)
- TOE1 (target of EGR1, exonuclease)
- TSN (translin)
- TUT1 (terminal uridylyl transferase 1, U6 snRNA-specific)
- XRN1 (5'-3' exoribonuclease 1)
- XRN2 (5'-3' exoribonuclease 2)

GO term: RNA metabolic process
The cellular chemical reactions and pathways involving RNA, ribonucleic acid, one of the two main type of nucleic acid, consisting of a long, unbranched macromolecule formed from ribonucleotides joined in 3',5'-phosphodiester linkage.
Identifier: GO:0016070
Synonyms: RNA metabolism
Parent terms: is a nucleic acid metabolic process
Child terms with annotated genes: RNA exon ligation (1); mitochondrial RNA metabolic process (44); tRNA metabolic process (173); RNA catabolic process (141); RNA modification (133); miRNA metabolic process (15); mRNA metabolic process (420); rRNA metabolic process (194); snRNA metabolic process (42); sno(s)RNA metabolic process (9); RNA biosynthetic process (1194); RNA repair (1); RNA decapping (15)
